microRNA set: neutrophil degranulation
Species: Homo sapiens
Database: miEAA, miRPathDB GO Biological process mature

microRNAs (9):
- hsa-miR-34a-5p
- hsa-miR-155-5p
- hsa-miR-133a-3p
- hsa-miR-146a-5p
- hsa-miR-30a-5p
- hsa-miR-451a
- hsa-miR-1296-5p
- hsa-miR-133b
- hsa-miR-324-3p
